# gene expression (part 2 of 2)

Organism: Mus musculus
Source: Gene Ontology annotations
Aspect: biological process
Further genes annotated only to more specific terms: 4475
Evidence codes: IDA direct assay; IEA electronic annotation; IGI genetic interaction; IMP mutant phenotype; IPI physical interaction; ISO sequence orthology; ISS sequence or structural similarity

The process in which a gene's sequence is converted into a mature gene product (protein or RNA). This includes the production of an RNA transcript and its processing, as well as translation and maturation for protein-coding genes.

Genes annotated directly, continued:
- Klf5: acts upstream of or within, IMP (occurs in embryonic stem cell) PMID:21874018
- Klhl3: involved in, IGI with Wnk4 PMID:23576762; IMP PMID:23576762; IMP PMID:24821705; IGI with Wnk4 PMID:28743496
- Kmt5a (lysine methyltransferase 5A): acts upstream of or within, IMP (occurs in embryonic stem cell) PMID:21874018
- Kpna4: acts upstream of positive effect, ISO
- Kras: acts upstream of or within, IMP PMID:29191600
- Lamc1: involved in, IMP (has input Foxn1; has input Foxq1; has input Msx2; has input Hoxc13) PMID:27234308
- Large1: acts upstream of or within, IMP PMID:15389724; IMP PMID:17803675; IMP PMID:19017726; IMP PMID:19346129; 6 more
- Lat: acts upstream of or within, IMP (occurs in T cell) PMID:16002666
- Leat1: involved in, IMP (occurs in genital tubercle of female; has input Efnb2) PMID:31830612
- Letmd1: acts upstream of or within, IMP PMID:31980577
- Lhx3: acts upstream of or within, IDA (has input Arhgap36) PMID:31305241
- Lif (leukemia inhibitory factor): acts upstream of or within, IMP PMID:18548006
- Lin37: acts upstream of or within, IMP PMID:28920576
- Lipa: acts upstream of or within, IMP PMID:19179613; IMP PMID:22383970; IMP PMID:24287405; IMP PMID:25147230; 5 more
- Litchi: acts upstream of or within, IMP PMID:38433925
- Lix1l: acts upstream of or within, IMP (occurs in mitral valve) PMID:35200715
- Lman1: acts upstream of or within, IGI with Mcfd2 (occurs in plasma) PMID:29735583; IMP (occurs in plasma) PMID:29735583
- Lncbate1: acts upstream of or within, IMP PMID:25921091 | involved in, IMP (occurs in brown adipocyte) PMID:32513690
- Lncbate10: acts upstream of or within, IMP PMID:28763438
- Lpar3: involved in, IMP (has input Col3a1; has input Col6a3; has input Col1a1; has input Col1a2) PMID:20864640
- Lrit3: acts upstream of or within, IMP PMID:31959619
- Lrp1: acts upstream of or within, IMP (occurs in chondrocyte) PMID:32181934; IMP PMID:32546759
- Lrp2: acts upstream of or within, IMP PMID:34463328
- Lrp5: acts upstream of or within, IMP PMID:22272305
- Lrrc25: acts upstream of or within, IMP PMID:30340835
- Lrrc34 (leucine rich repeat containing 34): acts upstream of or within, IMP (occurs in embryonic stem cell) PMID:34549596
- Lrriq1: acts upstream of or within, IMP PMID:36129630
- Ltb: acts upstream of or within, IMP (occurs in elbow skin) PMID:17673451
- Maf (MAF bZIP transcription factor): acts upstream of or within, IMP PMID:36504079
- Mafb: acts upstream of or within, IMP PMID:36504079 | involved in, IMP (occurs in epidermis; has input Rptn; has input Alox12e; has input Smpd3; has input Flg) PMID:27208706
- Mcfd2: acts upstream of or within, IGI with Lman1 (occurs in plasma) PMID:29735583; IMP (occurs in plasma) PMID:29735583
- Mcrip1: acts upstream of or within, IMP (occurs in pulmonary alveolar epithelial cell) PMID:31240265
- Mcrip2: acts upstream of or within, IMP (occurs in brown fat) PMID:34088848
- Mdga2: acts upstream of or within, IMP PMID:30213953
- Mdrl: acts upstream of or within, IMP (has input Mir361) PMID:25057983
- Mecp2: acts upstream of or within positive effect, IMP (has input Ube3a; has input Gabrb3) PMID:15615769 | involved in, IMP (occurs in hippocampus; has input Bloc1s6; has input Bdnf) PMID:23750231; IMP (occurs in asymmetric synapse; has input Bloc1s6) PMID:23750231; IDA (has input Adam10; has input Gm28836) PMID:30560934; IMP PMID:30560934
- Mef2c: involved in, IMP (occurs in migratory neural crest cell; has input Plxna4) PMID:30735130; IMP (part of axon guidance; part of embryonic heart tube development; part of semaphorin-plexin signaling pathway; part of sympathetic neuron axon guidance; occurs in sympathetic ganglion) PMID:30735130
- Mesp1: acts upstream of or within, IMP PMID:23352431
- Mettl13 (methyltransferase 13, eEF1A lysine and N-terminal methyltransferase): acts upstream of or within, IMP (occurs in Leydig cell; has input Insl3) PMID:30178547
- Mfsd6l: acts upstream of or within, IMP PMID:38909778
- Mfsd8 (major facilitator superfamily domain containing 8): acts upstream of or within, IMP PMID:27654426; IDA PMID:35025759; IMP PMID:35025759; IMP PMID:35087090
- Minar2: acts upstream of or within, IMP PMID:32954300
- Mir1193: involved in, IMP PMID:25124681
- Mir1197: involved in, IMP PMID:25124681
- Mir134: involved in, IMP PMID:25124681
- Mir143 (microRNA 143): acts upstream of or within negative effect, IGI with Mir145a, Mir145b (has input Dab2) PMID:29925839
- Mir144: involved in, IGI with Mir451a PMID:30971389; IGI with Mir451b PMID:30971389
- Mir145b: acts upstream of or within negative effect, IGI with Mir143, Mir145a (has input Dab2) PMID:29925839
- Mir154: involved in, IMP PMID:25124681
- Mir181a-2: acts upstream of or within, IMP PMID:36929003
- Mir182 (microRNA 182): acts upstream of or within negative effect, IGI with Mir183, Mir96 (has input Crb1) PMID:28819115
- Mir183: acts upstream of or within negative effect, IGI with Mir182, Mir96 (has input Crb1) PMID:28819115
- Mir185: acts upstream of or within, IMP PMID:27253412
- Mir1896: involved in, IDA (occurs in astrocyte; has input Socs3) PMID:30294880; IMP (has input Socs3) PMID:30294880
- Mir1934: acts upstream of or within negative effect, IDA (has input Spe1r; has input Il6) PMID:27013351
- Mir1954: involved in, IDA PMID:31640463
- Mir205hg: involved in, IDA (occurs in mammotroph; has input Zbtb20; has input Gh; has input Pou1f1; has input Prl) PMID:30982661; IMP (occurs in mammotroph; has input Zbtb20; has input Gh; has input Pou1f1; has input Prl) PMID:30982661
- Mir216a: involved in, IMP (has input Cpa1; has input Krt19) PMID:31367007
- Mir216b: involved in, IMP (has input Cpa1; has input Krt19) PMID:31367007
- Mir217: involved in, IMP (has input Cpa1; has input Krt19) PMID:31367007
- Mir25: acts upstream of or within, IDA PMID:31740002
- Mir2861: acts upstream of or within negative effect, IDA (has input Hdac5) PMID:19920351; IMP (has input Hdac5) PMID:19920351 | acts upstream of or within positive effect, IMP (has input Runx2) PMID:19920351
- Mir299a: involved in, IMP PMID:25124681
- Mir299b: involved in, IMP PMID:25124681
- Mir29b-1 (microRNA 29b-1): acts upstream of or within, IMP (has input Pparg) PMID:35430304
- Mir29b-2: acts upstream of or within, IMP (has input Pparg) PMID:35430304
- Mir300: involved in, IMP PMID:25124681
- Mir3065: involved in, IDA (occurs in osteoblast; has input Sp7; has input Spp1; has input Runx2) PMID:31281513
- Mir322: acts upstream of or within, IMP (occurs in trophoblast cell; has input Cox6b2) PMID:36250984
- Mir323: involved in, IMP PMID:25124681
- Mir329: involved in, IMP PMID:25124681
- Mir351: involved in, IDA (has input Cdk2; has input Cdk6; has input Lactb; has input Cdk4; has input Myf5) PMID:30216112; IMP (has input Cdk2; has input Cdk6; has input Lactb; has input Cdk4; has input Myf5) PMID:30216112
- Mir361: acts upstream of or within, IMP (has input Mir484) PMID:25057983
- Mir369: involved in, IMP PMID:25124681
- Mir376a (microRNA 376a): involved in, IMP PMID:25124681
- Mir376b (microRNA 376b): involved in, IMP PMID:25124681
- Mir376c (microRNA 376c): involved in, IMP PMID:25124681
- Mir377: involved in, IMP PMID:25124681
- Mir379: involved in, IMP PMID:25124681
- Mir380: involved in, IMP PMID:25124681
- Mir381: involved in, IMP PMID:25124681
- Mir382: involved in, IMP PMID:25124681
- Mir409: involved in, IMP PMID:25124681; IDA (occurs in astrocyte; has input Socs3) PMID:30294880; IMP (has input Socs3) PMID:30294880
- Mir410: involved in, IMP PMID:25124681
- Mir411: involved in, IMP PMID:25124681
- Mir412: involved in, IMP PMID:25124681
- Mir423: acts upstream of or within, IDA PMID:28411267; IMP PMID:28411267 | acts upstream of or within negative effect, IDA PMID:28411267; IMP PMID:28411267
- Mir451a (microRNA 451a): involved in, IGI with Mir144 PMID:30971389; IGI with Mir451b PMID:30971389
- Mir451b: involved in, IGI with Mir144 PMID:30971389; IGI with Mir451a PMID:30971389
- Mir453: involved in, IMP PMID:25124681
- Mir485: involved in, IMP PMID:25124681
- Mir487b (microRNA 487b): involved in, IMP PMID:25124681
- Mir494: involved in, IMP PMID:25124681
- Mir495: involved in, IMP PMID:25124681
- Mir496a: involved in, IMP PMID:25124681
- Mir496b: involved in, IMP PMID:25124681
- Mir503: acts upstream of or within, IMP (occurs in trophoblast cell; has input Cox6b2) PMID:36250984
- Mir504: acts upstream of or within negative effect, IDA (has input Grb10; has input Cnn1; has input Tagln; has input Tsc1; has input Acta2) PMID:26941017
- Mir539: involved in, IMP PMID:25124681
- Mir541: involved in, IMP PMID:25124681
- Mir543: involved in, IMP PMID:25124681
- Mir544: involved in, IMP PMID:25124681
- Mir654: involved in, IMP PMID:25124681
- Mir664: acts upstream of or within negative effect, IDA PMID:30323063 | acts upstream of or within positive effect, IDA PMID:30323063
- Mir666: involved in, IMP PMID:25124681
- Mir667: involved in, IMP PMID:25124681
- Mir668: acts upstream of or within negative effect, IDA (has input Mtfp1) PMID:30325740; IMP (has input Mtfp1) PMID:30325740 | involved in, IMP PMID:25124681
- Mir679: involved in, IMP PMID:25124681
- Mir758: involved in, IMP PMID:25124681
- Mir873a: acts upstream of or within positive effect, IMP (has input Il17a) PMID:28837808
- Mir883b: acts upstream of or within negative effect, IDA (has input Lbp; has input Tbk1) PMID:23015294; IMP (has input Lbp; has input Tbk1) PMID:23015294
- Mir96: acts upstream of or within negative effect, IGI with Mir182, Mir183 (has input Crb1) PMID:28819115
- Mllt3: acts upstream of or within, IDA (part of sodium ion transport; has input Scnn1a; has input Scnn1g; has input Scnn1b) PMID:20427473; IMP (part of sodium ion transport; has input Scnn1a; has input Scnn1g; has input Scnn1b) PMID:20427473
- Mosmo: acts upstream of or within, IMP PMID:34486668
- Mrtfb: acts upstream of or within, IMP (occurs in liver) PMID:17183527
- Mttp: acts upstream of or within, IGI with Fabp1 (has input Apoa1; has input Apoe; has input Hnf1a) PMID:38417694
- Muc19 (mucin 19): acts upstream of or within, IMP PMID:25512380; IMP PMID:31539517; IMP PMID:37475871
- Mycn: acts upstream of or within, IMP (occurs in embryonic stem cell) PMID:21874018
- Myd88: acts upstream of or within, IMP PMID:18509511 | involved in, IMP PMID:18319258; IMP PMID:31164412
- Naglu: acts upstream of or within, IMP PMID:12111813; IMP (has input Crmp1) PMID:18325808; IMP PMID:18509511; IDA PMID:19386237; 7 more
- Nanog: acts upstream of or within, IMP (occurs in embryonic stem cell) PMID:21874018 | involved in, IMP (occurs in embryonic stem cell; has input Zic3) PMID:17267691; IMP (occurs in blastocyst; has input Meg3) PMID:26005002
- Ncor1: involved in, IGI with Ncor2 PMID:32467224; IEA
- Ncor2: involved in, IGI with Ncor1 PMID:32467224; IEA
- Ndp: acts upstream of or within, IMP PMID:22394677; IDA PMID:23201751; IDA PMID:29079753; IDA PMID:29715368; 3 more
- Ndufs6: acts upstream of or within, IMP PMID:33323934
- Nfatc1: acts upstream of or within, IMP PMID:23259949
- Nfatc2: acts upstream of or within, IMP PMID:23259949
- Nfe2: acts upstream of or within, IDA PMID:28411267; IMP PMID:28411267
- Nfe2l2: acts upstream of or within, IMP (occurs in embryo; has input Nqo1; has input Gsta1) PMID:36421460; IMP (occurs in intestine; has input Ugt1a1) PMID:36720308
- Nfia: acts upstream of or within, IMP PMID:31128945 | involved in, IGI with Nfia PMID:29106906
- Nfib: acts upstream of or within, IMP PMID:31128945; IMP PMID:32393888 | involved in, IGI with Nfib PMID:29106906; IMP PMID:29106906
- Nfix: acts upstream of or within, IMP PMID:29452604; IMP (has input Npr2) PMID:30272140; IMP PMID:31128945; IDA PMID:31740002; 2 more | involved in, IMP PMID:17353270; IMP PMID:23042739; IMP PMID:23964093; IGI with Sox6 PMID:27880909; 1 more
- Nfkb1: acts upstream of or within, ISS PMID:24736457 | involved in, IMP (has input Gm11772) PMID:31623059
- Nfkbiz: involved in, IMP PMID:15491998; IDA PMID:15618216; IMP PMID:18319258; IMP PMID:18441309; 9 more
- Nkx2-1: involved in, IMP PMID:32868762
- Nkx2-3: acts upstream of or within, IMP PMID:38311164
- Nog: involved in, IMP (has input Zic2; has input Myf5) PMID:21211521
- Nos3: acts upstream of or within, IMP (occurs in macrophage; has input Tlr4) PMID:22042868
- Notch1: involved in, IDA (part of T-helper 17 type immune response) PMID:28561022
- Nox4: involved in, IEA; ISO
- Npc1: acts upstream of or within, IMP PMID:21289032 | involved in, IMP (has input Slc1a2; has input Slc1a6; has input Sptbn2; has input Slc1a3) PMID:29463856
- Npc2: acts upstream of or within, IMP PMID:21289032
- Nphs1: acts upstream of or within, IMP PMID:16501493
- Nphs2: acts upstream of or within, IMP PMID:16501493
- Nr1i2: acts upstream of or within, IMP (occurs in liver; has input Ugt1a1) PMID:36720308; IMP (occurs in intestine; has input Ugt1a1) PMID:36720308
- Nr3c1: acts upstream of or within, IDA PMID:32226647 | involved in, IMP PMID:29890290; IEA
- Nr4a2: acts upstream of or within, IMP (occurs in substantia nigra) PMID:10465447; IMP (occurs in ventral tegmental nucleus) PMID:10465447
- Ntrn4it1: acts upstream of or within, IMP PMID:35315911
- Ostn: acts upstream of or within, IMP (has input Filip1l) PMID:38232727
- P2rx7: acts upstream of or within, IMP PMID:18519738
- Paf1: acts upstream of or within, IMP (occurs in embryonic stem cell) PMID:21874018
- Pals1: acts upstream of or within, IMP PMID:16885194
- Paupar: acts upstream of or within negative effect, IMP PMID:24488179 | acts upstream of or within positive effect, IDA PMID:24488179; IMP PMID:24488179
- Pax1dt: acts upstream of or within, IMP PMID:27986952
- Pax6: acts upstream of or within, IMP (has input Hesx1) PMID:15110720; IMP PMID:24488179 | involved in, IMP (has input Eomes; has input Gadd45g; has input Pax6) PMID:30186101
- Pbxip1: acts upstream of or within, IMP (has input Gdf5) PMID:30659184; IMP (occurs in chondrocyte; has input Smurf2) PMID:30659184; IMP (occurs in chondrocyte; has input Ehd3) PMID:30659184; IMP (occurs in chondrocyte; has input Dcn) PMID:30659184; 2 more
- Pcdha9: acts upstream of or within, IMP PMID:34888534
- Pdgfb: involved in, ISO
- Pgf: acts upstream of or within, IMP PMID:30179860
- Pianp: acts upstream of or within, IMP PMID:31511635
- Plec: involved in, IMP (occurs in striated muscle cell; occurs in heart; has input Dst) PMID:19932097; IMP PMID:24487589
- Plin5: acts upstream of or within, IDA (occurs in hepatic stellate cell; has input Fabp1) PMID:29317465; IGI with Plin5 PMID:29317465
- Pmfbp1: acts upstream of or within, IMP PMID:30298696
- Pomgnt1: acts upstream of or within, IMP (has input Egflam) PMID:21129441; IMP PMID:22270369; IMP PMID:32453729
- Pou5f1: acts upstream of or within, IMP (occurs in embryonic stem cell) PMID:21874018 | involved in, IMP (occurs in embryonic stem cell; has input Zic3) PMID:17267691; IMP (occurs in blastocyst; has input Meg3) PMID:26005002
- Ppara: acts upstream of or within, IMP (occurs in hepatocyte) PMID:23238934; IMP PMID:23747828; IDA (has input Abcg2) PMID:26465636; IMP (has input Abcg2) PMID:26465636; 1 more
- Prdm1: acts upstream of or within, IMP PMID:36504079 | involved in, IDA (has input Dhx38) PMID:16699504
- Prickle1: involved in, IMP PMID:23913870; IMP PMID:25190059; IMP PMID:26883626; IMP PMID:29450535
- Prl: acts upstream of or within, IDA PMID:25117410
- Prmt5: involved in, IDA (has input Dhx38) PMID:16699504
- Psap: acts upstream of or within negative effect, IDA (has input Grn) PMID:27356620; IMP (has input Grn) PMID:27356620
- Psen1: acts upstream of or within positive effect, IMP (part of L-glutamate import across plasma membrane; has input Slc1a1) PMID:15009636
- Pten: acts upstream of or within, IGI with Errfi1 PMID:20418913
- Ptgds: involved in, IDA (has input Gfap) PMID:26025376; IMP (has input Gfap) PMID:26025376
- Pvalb: involved in, IMP (occurs in brain; has input Kcnc1) PMID:30116174
- Rasal2 (RAS protein activator like 2): involved in, IMP (has input Tnf; has input Adgre1; has input Cd68) PMID:28580280
- Rbbp5: acts upstream of or within, IMP (occurs in embryonic stem cell) PMID:21874018
- Reg1: acts upstream of or within positive effect, IMP (has input Ccnd1) PMID:16405968
- Ren2 (renin 2 tandem duplication of Ren1): acts upstream of or within negative effect, IMP (occurs in brain; has input Ren1) PMID:27754863 | involved in, IEA
- Rhbdf2: involved in, IMP (has input Foxn1; has input Hey1; has input Hey2; has input Gata3; has input Lef1) PMID:25546423
- Rho: acts upstream of or within, IMP PMID:32960171
- Rigi: involved in, IMP (has input Gm11772) PMID:31623059
- Ring1: acts upstream of or within, IMP (occurs in embryonic stem cell) PMID:21874018
- Rnf170: acts upstream of or within, IMP PMID:26433933
- Rnf2: acts upstream of or within negative effect, IMP (has input MGI:MGI:5472178) PMID:23027973
- Rnf220: acts upstream of or within, IMP (occurs in neuron; occurs in hindbrain) PMID:39526890; IMP (occurs in pons) PMID:39526890
- Rnu11: acts upstream of or within, IMP PMID:33660780
- Rogdi: acts upstream of or within, IMP PMID:38172607
- Ros1: acts upstream of or within, IMP (has input Slc1a1) PMID:12399522
- Rtl1: involved in, IMP PMID:32878913
- Rtn2: acts upstream of or within, IPI with UniProtKB:Q6WN19 PMID:18096700
- Runx1: acts upstream of or within, ISS (has input Baalc) PMID:24736457
- Runx2: acts upstream of or within, IMP (has input Galnt3) PMID:25107907 | involved in, IDA (has input Mir338; has input Mir3065) PMID:31281513
- Ruvbl1: acts upstream of or within, IMP (occurs in embryonic stem cell) PMID:21874018
- Ruvbl2: acts upstream of or within, IMP (occurs in embryonic stem cell) PMID:21874018
- Rxra: involved in, IMP (occurs in macrophage; has input Abca1) PMID:29431742
- Sall4: acts upstream of or within, IMP (occurs in embryonic stem cell) PMID:21874018
- Scn2b: acts upstream of or within positive effect, IMP (has input Scn8a) PMID:16870743; IMP (has input Scn3a) PMID:16870743; IMP (has input Scn5a) PMID:16870743
- Scnn1b: acts upstream of or within, IMP (has input Scnn1a; has input Scnn1g) PMID:18024719; IMP (has input Slc12a3; has input Stk39) PMID:28567665
- Sco1: acts upstream of or within, IMP PMID:36301669
- Scp2: acts upstream of or within, IMP (occurs in hepatocyte; has input Fabp1) PMID:20395534; IMP (occurs in liver) PMID:26116377; IMP (occurs in liver) PMID:26541319; IGI with Fabp1 (occurs in liver) PMID:27940000; 2 more
- Selenon: acts upstream of or within, IMP PMID:30391828
- Setdb1: acts upstream of or within, IMP (occurs in embryonic stem cell) PMID:21874018
- Sgcb: acts upstream of or within, IMP PMID:19494113
- Sgcg: acts upstream of or within, IMP PMID:19494113
- Shank3: involved in, IMP (occurs in corpus striatum; has input Hcn1) PMID:30116174
- Shh: acts upstream of or within, IDA PMID:23201751; IMP PMID:23201751 | involved in, IMP (has input Zic2; has input Zic1; has input Myf5) PMID:21211521
- Six1: involved in, IMP (part of specification of segmental identity, maxillary segment; part of endothelin receptor signaling pathway; has input Jag1; has input Edn1) PMID:28455376
- Slc1a1 (solute carrier family 1 (neuronal/epithelial high affinity glutamate transporter, system Xag), member 1): involved in, IMP PMID:28507136
- Slc32a1: acts upstream of or within, IMP (part of establishment of blood-brain barrier; has input Cldn5; has input Tjp1) PMID:29086765
- Slc34a1: involved in, IMP (part of inorganic diphosphate transport; occurs in urine; has input Entpd5; has input Ank; has input Alpl) PMID:28704395
- Slc39a13: acts upstream of or within, IMP PMID:39765234
- Slc3a1: involved in, IMP (has input Slc7a13) PMID:26739563
- Slco1a1: acts upstream of or within, IGI with Slco1b2 (has input MGI:MGI:5905757) PMID:24194565; IMP PMID:24194565
- Slco1b2: acts upstream of or within, IMP (occurs in hepatocyte) PMID:18296417; IMP (occurs in liver; has input Slco2b1; has input Slco1a4) PMID:18413659; IMP (has input Slco2b1; has input Slco1a4) PMID:18413659; IGI with Slco1a1 (has input MGI:MGI:5905757) PMID:24194565; 3 more
- Slitrk1: acts upstream of or within, IMP PMID:36085162
- Smad3 (SMAD family member 3): involved in, IGI with Bloc1s6 (has input Ccn3; has input Fbn1) PMID:20182440
- Smarca4: acts upstream of or within negative effect, IDA PMID:25119045
- Smarcb1: acts upstream of or within, IGI with Smarcb1 PMID:38538798; IGI with Dcaf5 PMID:38538798
- Smo: acts upstream of or within, IDA PMID:23201751
- Sod1: acts upstream of or within, IMP PMID:30952836
- Sox2: acts upstream of or within, IMP (occurs in embryonic stem cell) PMID:21874018 | involved in, IMP (occurs in embryonic stem cell; has input Zic3) PMID:17267691; IMP (occurs in blastocyst; has input Meg3) PMID:26005002
- Sox4: involved in, IDA (has input Mir338; has input Mir3065) PMID:31281513
- Sox6: involved in, IGI with Nfix PMID:27880909; IMP PMID:27880909
- Sox9: involved in, IMP PMID:29659575
- Sp1: acts upstream of or within, ISS PMID:24736457
- Sp7: involved in, IDA (part of cementum mineralization; occurs in cementum; has input Sp7) PMID:31059863; IMP (part of cementum mineralization; occurs in cementum; has input Sp7) PMID:31059863; IMP (part of cementum mineralization; has input Ank; has input Enpp1) PMID:31059863
- Spg21 (SPG21, maspardin): acts upstream of or within, IMP PMID:26978163
- Stat3: acts upstream of or within, IMP (occurs in embryonic stem cell) PMID:21874018; IDA PMID:33574034 | involved in, IMP PMID:23453632
- Stat5a: acts upstream of or within, IDA (part of lactation; has input Abcg2) PMID:25117410; IMP (part of lactation; has input Abcg2) PMID:25117410
- Stat6: involved in, IMP (occurs in M1 macrophage; has input Arg1; has input Il10) PMID:31408278
- Stim1: acts upstream of or within, IMP (has input Arpp21) PMID:38467629
- Stim2: acts upstream of or within, IMP (has input Arpp21) PMID:38467629
- Suv39h2: acts upstream of or within, IMP (occurs in embryonic stem cell) PMID:21874018
- Suz12: acts upstream of or within, IMP (occurs in embryonic stem cell) PMID:21874018
- Svep1: acts upstream of or within, IMP (has input Foxc2; has input Tie1) PMID:28179430
- Taf10 (TATA-box binding protein associated factor 10): involved in, IMP (occurs in embryo; has input Taf8) PMID:28893950
- Taf15: acts upstream of or within, IGI with Fus PMID:27378374; IMP PMID:27378374
- Tardbp: acts upstream of or within, IMP PMID:27378374
- Tbr1: involved in, IMP (has input 4833418N02Rik; has input AI504432; has input Gm20735) PMID:30186101
- Tcea3: acts upstream of or within, IMP (occurs in embryonic stem cell) PMID:21874018
- Tcirg1: acts upstream of or within, IMP PMID:23908015
- Tcl1: acts upstream of or within, IMP (occurs in embryonic stem cell) PMID:21874018
- Tfap2b: involved in, IMP (has input Epas1; has input Edn1) PMID:18635823
- Tgfb1 (transforming growth factor, beta 1): acts upstream of or within, IDA PMID:29715368 | involved in, IMP (part of cellular response to virus; has input Il23a) PMID:18802055; IGI with Wnt3a (has input Ccn3) PMID:20182440
- Tgfb3 (transforming growth factor, beta 3): acts upstream of or within, IMP PMID:32913205 | acts upstream of or within positive effect, IMP (occurs in epithelium; has input Irf6) PMID:16245336
- Tgm2: acts upstream of positive effect, ISO
- Thap11: acts upstream of or within, IMP (occurs in embryonic stem cell) PMID:21874018
- Tlr4: acts upstream of or within, IMP PMID:18509511; IGI with Gusb PMID:20018674
- Tmem98: acts upstream of or within, ISS (has input UniProtKB:O75474) PMID:31961879
- Tnfrsf1a: involved in, IMP (occurs in brain; has input Aqp4; has input Gfap; has input Nos2) PMID:17884256
- Tnfsf13b: involved in, IMP (has input Il5) PMID:17581616
- Traf3ip2: involved in, IMP (has input Ccl24; has input Il13; has input Il5) PMID:19155511; IMP PMID:19155512; IMP (has input Cxcl1; has input Il6) PMID:19825828; IMP (part of immune response) PMID:21822257; 2 more
- Trim33: involved in, IMP PMID:26624618
- Trp53: acts upstream of or within, IMP (occurs in embryonic stem cell) PMID:21874018
- Tssk1 (testis-specific serine kinase 1): involved in, IMP (occurs in hypodermis; has input Cdh11) PMID:29112946
- Ttyh1: acts upstream of or within, IMP PMID:31079925
- Tuba1a: involved in, IMP PMID:31386652
- Ugt1a1: acts upstream of or within, IMP (occurs in liver) PMID:33961837
- Ulk4: acts upstream of or within, IMP (has input Sox17) PMID:29034508; IMP (has input Olig2) PMID:29034508; IMP (has input Mbp) PMID:29034508; IMP (has input Mog) PMID:29034508; 1 more
- Umod: acts upstream of or within, IMP PMID:15522986; IMP PMID:22237754; IMP PMID:28437467; IMP PMID:28785050; 3 more
- Vps13a: acts upstream of or within, IMP PMID:37714309
- Vps54: involved in, IMP PMID:10739637; IMP PMID:10952021; IMP PMID:12182889; IMP PMID:17434459; 7 more
- Washc1: involved in, IMP (has input Arpc5) PMID:27927957
- Wdr72: acts upstream of or within, IMP PMID:35181734
- Wdr82: acts upstream of or within, IDA PMID:35315911
- Wnk4: involved in, IMP PMID:22114204; IMP PMID:22550170; IMP PMID:23576762; IMP PMID:24206662; 5 more
- Wnt3a (WNT family member 3A): involved in, IDA (has input Ccn3) PMID:20182440; IGI with Tgfb1 (has input Ccn3) PMID:20182440
- Yeats4: acts upstream of or within, IMP (occurs in embryonic stem cell) PMID:21874018
- Yy1: acts upstream of or within, IDA PMID:37277640 | acts upstream of or within positive effect, IDA (has input MGI:MGI:5504039) PMID:23942234
- Zfp42: acts upstream of or within, IMP (occurs in embryonic stem cell) PMID:21874018
- Zic1: involved in, IDA (has input Myf5) PMID:21211521
- Zic2: involved in, IGI with Zic3 PMID:17490632; IMP (has input Myf5) PMID:21211521
- Zic3: involved in, IMP (has input Nanog) PMID:17267691; IMP (has input Tbx5; has input Nkx2-5; has input Nppa) PMID:17468179; IGI with Zic2 PMID:17490632; IMP PMID:23184148

Genes annotated directly: involved in, IEA (9):
Exosc3, Dis3l, Dalrd3, Pcf11, Ctnnbl1, Celf3, Ren1, Exosc6, Rbm14

Identifier: GO:0010467
Parent terms: is a macromolecule biosynthetic process
Child terms with annotated genes: RNA-templated transcription (3); cytokine production (19); production of molecular mediator of immune response (59); DNA-templated transcription (482); RNA processing (3051); mRNA export from nucleus (65); protein maturation (610); mitochondrial gene expression (147); protein biosynthetic process (443); gene expression involved in extracellular matrix organization (3)
